# Fibroblast, Myocardium

Organism: Homo sapiens
Source: CellMarker 2.0
Tissue: Myocardium
Condition: normal

Marker genes (2):
- TGF-β1: experiment (PMID 34745111)
- NRP-1: experiment (PMID 34745111)

Cell Ontology: CL:0000057
Papers: Cardiac Fibrosis Is a Risk Factor for Severe COVID-19. Frontiers in immunology 2021 (PMID 34745111)
